positive regulation of filamentous growth of a population of unicellular organisms in response to neutral pH
Candida tropicalis MYA-3404, Gene Ontology annotations

Any process that activates or increases the frequency, rate or extent of filamentous growth of a population of unicellular organisms in response to neutral pH.

Identifier: GO:1900442
Synonyms: up regulation of filamentous growth of a population of unicellular organisms in response to neutral pH; up-regulation of filamentous growth of a population of unicellular organisms in response to neutral pH; upregulation of filamentous growth of a population of unicellular organisms in response to neutral pH
Parent terms: is a regulation of filamentous growth of a population of unicellular organisms in response to neutral pH; is a positive regulation of filamentous growth of a population of unicellular organisms in response to pH
Regulates: positively regulates filamentous growth of a population of unicellular organisms in response to neutral pH
Aspect: biological process
Evidence codes: IEA electronic annotation

Genes annotated directly: acts upstream of or within, IEA (17):
ASH1, BMH1, CBK1, CCN1, CPH2, GCN4, GPA2, HGC1, MSS11, SIT4, SNF2, SRR1, SRV2, SSK1, SWI1, UME6, VPS11
